12972399-Table2
Homo sapiens, Harmonizome dataset GeneSigDB Published Gene Signatures

Study: PMID:12972399
Link: http://genesigdb.org/genesigdb/signaturedetail.jsp?signatureId=12972399-Table2
Set type: PubMedID
Association: gene-PubMedID associations by PubMedID of publication reporting gene signature
Measurement: association by data aggregation

Genes (39):
- HNRNPA1 (heterogeneous nuclear ribonucleoprotein A1)
- HTR4 (5-hydroxytryptamine receptor 4)
- CYP2E1 (cytochrome P450 family 2 subfamily E member 1)
- MATR3 (matrin 3)
- XIST (X inactive specific transcript)
- PCDHA1 (protocadherin alpha 1)
- CFD (complement factor D)
- MRC2 (mannose receptor C-type 2)
- NPR3 (natriuretic peptide receptor 3)
- NPY6RP (neuropeptide Y receptor Y6, pseudogene)
- SCEL (sciellin)
- THBD (thrombomodulin)
- FOSB (FosB proto-oncogene, AP-1 transcription factor subunit)
- PDK4 (pyruvate dehydrogenase kinase 4)
- LYVE1 (lymphatic vessel endothelial hyaluronan receptor 1)
- S100A9 (S100 calcium binding protein A9)
- KPNA1 (karyopherin subunit alpha 1)
- NUMB (NUMB endocytic adaptor protein)
- PRKCI (protein kinase C iota)
- SLC38A4 (solute carrier family 38 member 4)
- SEMA4B (semaphorin 4B)
- WFDC12 (WAP four-disulfide core domain 12)
- TUBB4A (tubulin beta 4A class IVa)
- CA3 (carbonic anhydrase 3)
- CFL2 (cofilin 2)
- ADIPOQ (adiponectin, C1Q and collagen domain containing)
- NFATC3 (nuclear factor of activated T cells 3)
- LOX (lysyl oxidase)
- MLF1 (myeloid leukemia factor 1)
- GAB1 (GRB2 associated binding protein 1)
- APCDD1 (APC down-regulated 1)
- TLE4 (TLE family member 4, transcriptional corepressor)
- SIPA1 (signal-induced proliferation-associated 1)
- GZMA (granzyme A)
- MBP (myelin basic protein)
- FMO3 (flavin containing dimethylaniline monoxygenase 3)
- DDX6 (DEAD-box helicase 6)
- BDNF (brain derived neurotrophic factor)
- GDNF (glial cell derived neurotrophic factor)
